Myeloid/Lymphoid Neoplasms with FGFR1 Rearrangement
Homo sapiens, DisGeNET, all sources

UMLS: C2827362
Class: Neoplastic Process

Score 0.1 to 0.3 (1):
FGFR1

Score below 0.1, mostly text-mined (21):
BCR, ZMYM2, CNTRL, CCP110, ACVR1, CEP43, CDC42EP1, CHTOP, RUNX1, CUX1, GRB2, KIT, NTRK1, PRKCA, PRKCB, SCT, TPR, TRIM24, FGFR1OP2, PRRT2, MYO18A
